Organism: Macaca mulatta
Source: Gene Ontology annotations
Aspect: biological process
Evidence codes: IBA biological aspect of ancestor; IEA electronic annotation

Genes annotated directly (1):
- DCT (dopachrome tautomerase): involved in, IBA

Genes annotated directly: involved in, IEA (6):
CTNNB1, DISC1, FZD3, KDM1A, SMARCD3, ZNF335

GO term: positive regulation of neuroblast proliferation
Any process that activates or increases the rate of neuroblast proliferation.
Identifier: GO:0002052
Synonyms: up regulation of neuroblast proliferation; up-regulation of neuroblast proliferation; upregulation of neuroblast proliferation
Parent terms: is a positive regulation of neurogenesis; is a regulation of neuroblast proliferation; is a positive regulation of neural precursor cell proliferation
Regulates: positively regulates neuroblast proliferation
